Poly [ADP-ribose] polymerase 3 (PARP3)
Therapeutic Target Database, patented-recorded target

Gene: PARP3
Synonyms: pADPRT-3; hPARP-3; Protein mono-ADP-ribosyltransferase PARP3; Poly[ADP-ribose] synthase 3; PARP-3; NAD(+) ADP-ribosyltransferase 3; IRT1; DNA ADP-ribosyltransferase PARP3; ARTD3; ADPRTL3; ADPRT3; ADPRT-3; ADP-ribosyltransferase diphtheria toxin-like 3
Class: Glycosyltransferases
EC number: EC 2.4.2.-
Function: Mediates mono-ADP-ribosylation of glutamate, aspartate or lysine residues on target proteins. In contrast to PARP1 and PARP2, it is not able to mediate poly-ADP-ribosylation. Associates with a number of DNA repair factors and is involved in the response to exogenous and endogenous DNA strand breaks. Together with APLF, promotes the retention of the LIG4-XRCC4 complex on chromatin and accelerate DNA ligation during non-homologous end-joining (NHEJ). Cooperates with the XRRC6-XRCC5 (Ku70-Ku80) heterodimer to limit end-resection thereby promoting accurate NHEJ. Involved in DNA repair by mediating mono-ADP-ribosylation of a limited number of acceptor proteins involved in chromatin architecture and in DNA metabolism, such as XRRC5 and XRCC6. ADP-ribosylation follows DNA damage and appears as an obligatory step in a detection/signaling pathway leading to the reparation of DNA strand breaks. May link the DNA damage surveillance network to the mitotic fidelity checkpoint. In addition to proteins, also able to ADP-ribosylate DNA: mediates DNA mono-ADP-ribosylation of DNA strand break termini via covalent addition of a single ADP-ribose moiety to a 5'- or 3'-terminal phosphate residues in DNA containing multiple strand breaks. Acts as a negative regulator of immunoglobulin class switch recombination, probably by controlling the level of AICDA /AID on the chromatin. Mono-ADP-ribosyltransferase that mediates mono-ADP-ribosylation of target proteins and plays a key role in the response to DNA damage.

Drugs by highest clinical status
Patented: 3-phenyl isoquinolin-1(2H) derivative 1 (inhibitor)
Investigative: ME0328 (inhibitor)
